Organism: Homo sapiens
Source: BloodGen3 blood transcription modules
Method: co-expression across 16 blood transcriptome conditions

Genes (19):
- ANKZF1 (ankyrin repeat and zinc finger peptidyl tRNA hydrolase 1)
- ATP2B1 (ATPase plasma membrane Ca2+ transporting 1)
- BCOR (BCL6 corepressor)
- CRIPAK
- DCP1A (decapping mRNA 1A)
- DENND4C (DENN domain containing 4C)
- GFOD1 (Gfo/Idh/MocA-like oxidoreductase domain containing 1)
- GON4L (gon-4 like)
- HMGCS1 (3-hydroxy-3-methylglutaryl-CoA synthase 1)
- KLHL28 (kelch like family member 28)
- MMUT (methylmalonyl-CoA mutase)
- N4BP2L1 (NEDD4 binding protein 2 like 1)
- NFE2L1 (NFE2 like bZIP transcription factor 1)
- NUP93 (nucleoporin 93)
- POFUT2 (protein O-fucosyltransferase 2)
- SUGP2 (SURP and G-patch domain containing 2)
- TECPR1 (tectonin beta-propeller repeat containing 1)
- TGDS (TDP-glucose 4,6-dehydratase)
- TTPAL (alpha tocopherol transfer protein like)

Module: M14.37
Module aggregate: A6
